Set: Myc
Species: Homo sapiens
Database: Harmonizome dataset MotifMap Predicted Transcription Factor Targets
Description: v-myc avian myelocytomatosis viral oncogene homolog. The protein encoded by this gene is a multifunctional, nuclear phosphoprotein that plays a role in cell cycle progression, apoptosis and cellular transformation. It functions as a transcription factor that regulates transcription of specific target genes. Mutations, overexpression, rearrangement and translocation of this gene have been associated with a variety of hematopoietic tumors, leukemias and lymphomas, including Burkitt lymphoma. There is evidence to show that alternative translation initiations from an upstream, in-frame non-AUG (CUG) and a downstream AUG start site result in the production of two isoforms with distinct N-termini. The synthesis of non-AUG initiated protein is suppressed in Burkitt's lymphomas, suggesting its importance in the normal function of this gene. [provided by RefSeq, Jul 2008] (NCBI Entrez Gene Database, 4609)
Set type: transcription factor
Association: target gene-transcription factor associations predicted using known transcription factor binding site motifs
Measurement: association by computational motif search

Genes (1):
- HOXA-AS3 (HOXA cluster antisense RNA 3)
